Organism: Homo sapiens
Source: Harmonizome dataset GeneRIF Biological Term Annotations
Set type: biological term
Association: gene-biological term associations from literature-supported statements describing functions of genes
Measurement: association by literature curation

Genes (8):
- CENPF (centromere protein F)
- SUN1 (Sad1 and UNC84 domain containing 1)
- RHEB (Ras homolog, mTORC1 binding)
- LMNA (lamin A/C)
- CHMP4B (charged multivesicular body protein 4B)
- MTOR (mechanistic target of rapamycin kinase)
- APP (amyloid beta precursor protein)
- BROX (BRO1 domain and CAAX motif containing)

Set: farnesylation
